microRNA set: mir-4788
Species: Homo sapiens
Database: miEAA, miRBase Family precursor

microRNAs (1):
- hsa-mir-4788
